Organism: Mus musculus
Source: Mouse Genome Informatics, Mammalian Phenotype annotations of single-gene genotypes

Genes whose perturbation gives this phenotype (127):
- Ada (adenosine deaminase): Ada<tm1Vlr>/Ada<tm1Vlr> PMID:7670465
- Ahr (aryl-hydrocarbon receptor): Ahr<tm1Bra>/Ahr<tm1Bra> PMID:8692887
- Alo1: Alo1/Alo1<+> PMID:15854131; Alo1/Alo1 PMID:15854131
- Alo2: Alo2/Alo2 PMID:15854131; Alo2/Alo2<+> PMID:15854131
- Ank1 (ankyrin 1, erythroid): Ank1<Rbc2>/Ank1<Rbc2> PMID:19179303; Ank1<nb>/Ank1<nb> PMID:6763106; Ank1<M1Wlst>/Ank1<M1Wlst> PMID:21193012; 2 more
- Arhgef1 (Rho guanine nucleotide exchange factor 1): Arhgef1<tm1Djle>/Arhgef1<tm1Djle> PMID:16263795
- Arid4a (AT-rich interaction domain 4A): Arid4a<tm1Alb>/Arid4a<tm1Alb> PMID:18728284
- Asxl1 (ASXL transcriptional regulator 1): Asxl1<tm1Bc>/Asxl1<tm1Bc> PMID:19861679
- Atp4a (ATPase, H+/K+ exchanging, gastric, alpha polypeptide): Atp4a<m1Btlr>/Atp4a<m1Btlr> PMID:21976678
- B4galt1 (UDP-Gal:betaGlcNAc beta 1,4- galactosyltransferase, polypeptide 1): B4galt1<tm1Yiw>/B4galt1<tm1Yiw> PMID:12714507
- Bcl2l1 (BCL2-like 1): Bcl2l1<Plt20>/Bcl2l1<Plt20> PMID:17382885
- Bin3 (bridging integrator 3): Bin3<tm1Gcp>/Bin3<tm1Gcp> PMID:18339847
- Cbfa2t3 (CBFA2/RUNX1 translocation partner 3): Cbfa2t3<tm1.1Swh>/Cbfa2t3<tm1.1Swh> PMID:18710942
- Cbfb (core binding factor beta): Cbfb<tm1Spe>/Cbfb<tm2.1Spe> PMID:16940420; Cbfb<tm1Ppl>/Cbfb<+> PMID:8929537
- Cbl (Cbl proto-oncogene): Cbl<tm1Ddlb>/Cbl<tm1Ddlb> PMID:9671496
- Cblif (cobalamin binding intrinsic factor): Cblif<tm1a(KOMP)Wtsi>/Cblif<tm1a(KOMP)Wtsi> PMID:27329747
- Cbs (cystathionine beta-synthase): Cbs<tm1Unc>/Cbs<tm1Unc> PMID:7878023
- Ccne1 (cyclin E1): Ccne1<tm1Jro>/Ccne1<tm1Jro> PMID:16023597
- Cdkn2a (cyclin dependent kinase inhibitor 2A): Cdkn2a<tm1Rdp>/Cdkn2a<tm1Rdp> PMID:8620534
- Cdkn2b (cyclin dependent kinase inhibitor 2B): Cdkn2b<tm1Bbd>/Cdkn2b<tm1Bbd> PMID:10880462
- Cebpa (CCAAT/enhancer binding protein alpha): Cebpa<tm8.1Nerl>/Cebpa<tm8.1Nerl> PMID:18394553
- Cebpb (CCAAT/enhancer binding protein beta): Cebpb<tm1Vpo>/Cebpb<tm1Vpo> PMID:7744000
- Cebpe (CCAAT/enhancer binding protein epsilon): Cebpe<tm1Kgx>/Cebpe<tm1Kgx> PMID:9371821
- Chd2 (chromodomain helicase DNA binding protein 2): Chd2<Gt(RRBO46)Byg>/Chd2<+> PMID:16810678
- Clec4d (C-type lectin domain family 4, member d): Clec4d<tm1.1Cfg>/Clec4d<tm1.1Cfg> PMID:23118208
- Crebbp (CREB binding protein): Crebbp<tm1Dli>/Crebbp<+> PMID:10673499
- Csf1 (colony stimulating factor 1 (macrophage)): Csf1<op>/Csf1<op> PMID:1887865
- Ctsg (cathepsin G): Ctsg<tm2.1(PML/RARA)Ley>/Ctsg<+> PMID:12750176
- Cxcr2 (C-X-C motif chemokine receptor 2): Cxcr2<tm1Mwm>/Cxcr2<tm1Mwm> PMID:16094689
- Dck (deoxycytidine kinase): Dck<tm1.1Radu>/Dck<tm1.1Radu> PMID:20080663
- Dhfr (dihydrofolate reductase): Dhfr<orana>/Dhfr<+> PMID:26830229
- Diaph1 (diaphanous related formin 1): Diaph1<tm1Asal>/Diaph1<tm1Asal> PMID:17699759
- Diaph3 (diaphanous related formin 3): Diaph3<tm1.1Sna>/Diaph3<tm1.1Sna> PMID:24239357
- Dkc1 (dyskeratosis congenita 1, dyskerin): Dkc1<tm1Ppp>/Y PMID:12522253
- Eif2ak1 (eukaryotic translation initiation factor 2 alpha kinase 1): Eif2ak1<tm1Jjch>/Eif2ak1<tm1Jjch> PMID:11726526
- Epb41 (erythrocyte membrane protein band 4.1): Epb41<tm1Cnby>/Epb41<tm1Cnby> PMID:9927493
- Erap1 (endoplasmic reticulum aminopeptidase 1): Erap1<tm1Dgen>/Erap1<tm1Dgen>
- Esrra (estrogen related receptor, alpha): Esrra<tm1Vgi>/Esrra<tm1Vgi> PMID:20519122
- Fam20c (FAM20C, golgi associated secretory pathway kinase): Fam20c<tm1Lex>/Fam20c<tm1Lex> PMID:22732358
- Fbxo4 (F-box protein 4): Fbxo4<tm1.1Jadi>/Fbxo4<+> PMID:21911473; Fbxo4<tm1.1Jadi>/Fbxo4<tm1.1Jadi> PMID:21911473
- Fbxo7 (F-box protein 7): Fbxo7<tm1a(EUCOMM)Wtsi>/Fbxo7<tm1a(EUCOMM)Wtsi> PMID:30840666
- Fen1 (flap structure specific endonuclease 1): Fen1<tm3.1Bhsh>/Fen1<tm3.1Bhsh> PMID:17589521; Fen1<tm3.1Bhsh>/Fen1<+> PMID:17589521
- Flt3 (FMS-like tyrosine kinase 3): Flt3<tm2.1Dosm>/Flt3<+> PMID:24255108
- Foxp3 (forkhead box P3): Foxp3<sf>/Y PMID:2053595; Foxp3<sf>/Y PMID:2320565
- Gata1 (GATA binding protein 1): Gata1<tm2Sho>/Gata1<tm2Sho> PMID:11342429; Gata1<tm1Mym>/Gata1<+> PMID:9657742; Gata1<Plt13>/Gata1<+> PMID:16966598; 1 more
- Gimap5 (GTPase, IMAP family member 5): Gimap5<m1Btlr>/Gimap5<m1Btlr> PMID:20190135
- Git2 (GIT ArfGAP 2): Git2<tm1Hsb>/Git2<tm1Hsb> PMID:16715100
- Gt(ROSA)26Sor (gene trap ROSA 26, Philippe Soriano): Gt(ROSA)26Sor<tm1(RNAi:Bmpr2)Dliu>/Gt(ROSA)26Sor<+> PMID:17496203
- Hbb (hemoglobin beta chain complex): Hbb<tm2Unc>/Hbb<+> PMID:9490703; Hbb<tm1.1(HBG1,HBB*)Ryan>/Hbb<+> PMID:19098001
- Hbb-b1 (hemoglobin, beta adult major chain): Hbb-b1<tm1Shs>/Hbb-b1<tm1Shs> PMID:12127975; Hbb-b1<MommeD7>/Hbb-b1<+> PMID:23040355; Hbb-b1<Rbc13>/Hbb-b1<+> PMID:23040355
- Hmox1 (heme oxygenase 1): Hmox1<tm1Poss>/Hmox1<tm1Poss> PMID:9380735
- Ifng (interferon gamma): Ifng<tm1Ts>/Ifng<tm1Ts> PMID:9531602
- Ikzf1 (IKAROS family zinc finger 1): Ikzf1<tm1Kge>/Ikzf1<tm1Kge> PMID:7923373
- Il10rb (interleukin 10 receptor, beta): Il10rb<tm1Agt>/Il10rb<tm1Agt> PMID:9463407
- Inca1 (inhibitor of CDK, cyclin A1 interacting protein 1): Inca1<tm1Cmt>/Inca1<tm1Cmt> PMID:21540187
- Itgb3 (integrin beta 3): Itgb3<tm1Hyn>/Itgb3<tm1Hyn> PMID:9916135
- Itpa (inosine triphosphatase (nucleoside triphosphate pyrophosphatase)): Itpa<tm1Skmi>/Itpa<tm1Skmi> PMID:19498443
- Jak2 (Janus kinase 2): Jak2<tm1Jni>/Jak2<tm1Jni> PMID:9590173; Jak2<tm1.2Ble>/Jak2<+> PMID:20541703; Jak2<tm1.1Jlvl>/Jak2<tm1.1Jlvl> PMID:20472827
- Kras (Kras proto-oncogene, GTPase): Kras<tm4.1Bbd>/Kras<tm4.1Bbd> PMID:25359213
- Krt8 (keratin 8): Krt8<tm1Rgo>/Krt8<tm1Rgo> PMID:7686525
- Lgmn (legumain): Lgmn<tm1Ihn>/Lgmn<tm1Ihn> PMID:19106291
- Ly6a (lymphocyte antigen 6 family member A): Ly6a<tm2(RUNX1)Grau>/Ly6a<+> PMID:15477599
- Lyn (Lyn proto-oncogene, Src family tyrosine kinase): Lyn<tm1Ard>/Lyn<tm1Ard> PMID:11672542
- Lztr1 (leucine-zipper-like transcriptional regulator, 1): Lztr1<em2Tumg>/Lztr1<+> PMID:39352760
- Mir146 (microRNA 146): Mir146<tm1.1Bal>/Mir146<tm1.1Bal> PMID:21576471; Mir146<tm2.1Bal>/Mir146<tm2.1Bal> PMID:21555486
- Mpig6b (megakaryocyte and platelet inhibitory receptor G6b): Mpig6b<tm1.1Arte>/Mpig6b<tm1.1Arte> PMID:23112346
- Mzf1 (myeloid zinc finger 1): Mzf1<tm1Ppp>/Mzf1<tm1Ppp> PMID:11445537
- Nckap1l (NCK associated protein 1 like): Nckap1l<m1Iri>/Nckap1l<m1Iri> PMID:19015308
- Ncor2 (nuclear receptor co-repressor 2): Ncor2<tm1Rev>/Ncor2<tm1Rev> PMID:24191050
- Ndfip1 (Nedd4 family interacting protein 1): Ndfip1<Gt(RRD002)Byg>/Ndfip1<Gt(RRD002)Byg> PMID:17137798
- Neu1 (neuraminidase 1): Neu1<tm1Adz>/Neu1<tm1Adz> PMID:12023988
- Nfkb1 (nuclear factor of kappa light polypeptide gene enhancer in B cells 1, p105): Nfkb1<tm1Brv>/Nfkb1<tm1Brv> PMID:9529315
- Nfkb2 (nuclear factor of kappa light polypeptide gene enhancer in B cells 2, p49/p100): Nfkb2<Lym1>/Nfkb2<Lym1> PMID:18025196
- Nfkbia (nuclear factor of kappa light polypeptide gene enhancer in B cells inhibitor, alpha): Nfkbia<tm1Stw>/Nfkbia<tm1Stw> PMID:8628301
- Npm1 (nucleophosmin 1): Npm1<tm1Hft>/Npm1<+> PMID:23226219
- Olah (oleoyl-ACP hydrolase): Olah<em1Kedk>/Olah<em1Kedk> PMID:39137778
- Pgm3 (phosphoglucomutase 3): Pgm3<mld1>/Pgm3<mld1> PMID:17548465
- Phc1 (polyhomeotic 1): Phc1<tm1Os>/Phc1<tm1Os> PMID:11901201
- Ppp2r5a (protein phosphatase 2, regulatory subunit B', alpha): Ppp2r5a<Gt(IST13127C10)Tigm>/Ppp2r5a<Gt(IST13127C10)Tigm> PMID:29190822
- Ppt2 (palmitoyl-protein thioesterase 2): Ppt2<tm1Hof>/Ppt2<tm1Hof> PMID:14528005
- Prdx1 (peroxiredoxin 1): Prdx1<tm1Rave>/Prdx1<tm1Rave> PMID:12891360
- Prkab1 (protein kinase, AMP-activated, beta 1 non-catalytic subunit): Prkab1<tm1b(KOMP)Wtsi>/Prkab1<tm1b(KOMP)Wtsi> PMID:27666489
- Prkag1 (protein kinase, AMP-activated, gamma 1 non-catalytic subunit): Prkag1<tm1.2Mfor>/Prkag1<tm1.2Mfor> PMID:20881209
- Procr (protein C receptor, endothelial): Procr<tm1.1Pcl>/Procr<tm1.1Pcl> PMID:26045607
- Pstpip2 (proline-serine-threonine phosphatase-interacting protein 2): Pstpip2<cmo>/Pstpip2<cmo> PMID:16122996
- Ptch2 (patched 2): Ptch2<tm1Dgen>/Ptch2<tm1Dgen>
- Ptprc (protein tyrosine phosphatase receptor type C): Ptprc<tm1Weis>/Ptprc<tm1Weis> PMID:11163182
- Rarres1 (retinoic acid receptor responder (tazarotene induced) 1): Rarres1<tm1.2Mhl>/Rarres1<tm1.2Mhl> PMID:35541897
- Rbl1 (RB transcriptional corepressor like 1): Rbl1<tm1Mru>/Rbl1<tm1Mru> PMID:9819431
- Rbm15 (RNA binding motif protein 15): Rbm15<tm1.1(MAL)Dgg>/Rbm15<tm1.1(MAL)Dgg> PMID:19287095
- Rbm38 (RNA binding motif protein 38): Rbm38<tm1.1Xch>/Rbm38<tm1.1Xch> PMID:25512531
- Rel (Rel proto-oncogene, NFKB subunit): Rel<tm1Brv>/Rel<tm1Brv> PMID:9529314
- Rela (Rela proto-oncogene, NFKB subunit): Rela<tm2.1Gho>/Rela<tm2.1Gho> PMID:20713516
- Relb (Relb proto-oncogene, NFKB subunit): Relb<tm1Brv>/Relb<tm1Brv> PMID:7834753
- Rigi (RNA sensor RIG-I): Rigi<tm1Zgwg>/Rigi<tm1Zgwg> PMID:18650396
- Rps9 (ribosomal protein S9): Rps9<tm1.1Geno>/Rps9<tm1.1Geno> PMID:35235349
- Runx2 (runt related transcription factor 2): Runx2<tm1Kish>/Runx2<tm1Kish> PMID:10049712
- Sell (selectin, lymphocyte): Sell<tm1Alb>/Sell<tm1Alb> PMID:11468173
- Sf3b1 (splicing factor 3b, subunit 1): Sf3b1<tm1Hko>/Sf3b1<+> PMID:25481243
- Sh2b3 (SH2B adaptor protein 3): Sh2b3<tm1Paw>/Sh2b3<tm1Paw> PMID:12070287; Sh2b3<tm1Paw>/Sh2b3<tm1Paw> PMID:20458146
- Sharpin (SHANK-associated RH domain interacting protein): Sharpin<cpdm>/Sharpin<cpdm> PMID:10201907
- Sipa1 (signal-induced proliferation associated gene 1): Sipa1<tm1Nm>/Sipa1<tm1Nm> PMID:12892713
- Slc29a3 (solute carrier family 29 (nucleoside transporters), member 3): Slc29a3<tm1Lex>/Slc29a3<tm1Lex> PMID:22174130
- Slc48a1 (solute carrier family 48 (heme transporter), member 1): Slc48a1<em1Ih>/Slc48a1<em1Ih> PMID:31571584
- Slfn14 (schlafen 14): Slfn14<em1Nvm>/Slfn14<+> PMID:33496736
- Smad3 (SMAD family member 3): Smad3<tm1Cxd>/Smad3<tm1Cxd> PMID:10064594
- Socs1 (suppressor of cytokine signaling 1): Socs1<tm2Wehi>/Socs1<tm2Wehi> PMID:11606785
- Sos1 (SOS Ras/Rac guanine nucleotide exchange factor 1): Sos1<tm1.2Rak>/Sos1<+> PMID:21041952
- Spta1 (spectrin alpha, erythrocytic 1): Spta1<sph-2Bc>/Spta1<sph-2Bc> PMID:6841965; Spta1<sph-ha>/Spta1<sph-ha> PMID:8355480; Spta1<sph-ha>/Spta1<sph-ha> PMID:6763106; 3 more
- Sptb (spectrin beta, erythrocytic): Sptb<ja>/Sptb<ja> PMID:6763106
- Steap3 (STEAP family member 3): Steap3<tm1.1Atel>/Steap3<tm1.1Atel> PMID:18617898
- Tal1 (T cell acute lymphocytic leukemia 1): Tal1<tm1Por>/Tal1<tm1Por> PMID:18550854
- Tcirg1 (T cell, immune regulator 1, ATPase, H+ transporting, lysosomal V0 protein A3): Tcirg1<oc>/Tcirg1<oc> PMID:3998439
- Tet2 (tet methylcytosine dioxygenase 2): Tet2<Gt(AN0709)Wtsi>/Tet2<Gt(AN0709)Wtsi> PMID:21723201
- Tmcc2 (transmembrane and coiled-coil domains 2): Tmcc2<em1Tar>/Tmcc2<em1Tar> PMID:35563652
- Tmprss6 (transmembrane serine protease 6): Tmprss6<tm1Dgen>/Tmprss6<tm1Dgen> PMID:20200349
- Tnfrsf11a (tumor necrosis factor receptor superfamily, member 11a, NFKB activator): Tnfrsf11a<del8>/Tnfrsf11a<del8> PMID:15355564; Tnfrsf11a<tm1Imx>/Tnfrsf11a<tm1Imx> PMID:10500098
- Tnfsf11 (tumor necrosis factor (ligand) superfamily, member 11): Tnfsf11<tm1Ywc>/Tnfsf11<tm1Ywc> PMID:22836362; Tnfsf11<tm1Pngr>/Tnfsf11<tm1Pngr> PMID:9950424
- Tpp2 (tripeptidyl peptidase II): Tpp2<tm1.1Gnie>/Tpp2<tm1.1Gnie> PMID:18362329
- Trp53 (transformation related protein 53): Trp53<tm3.1Glo>/Trp53<+> PMID:23656786; Trp53<tm1.2Awbr>/Trp53<tm1.2Awbr> PMID:21411755; Trp53<tm1.2Awbr>/Trp53<+> PMID:21411755; 1 more
- Tspan33 (tetraspanin 33): Tspan33<tm1Stsa>/Tspan33<tm1Stsa> PMID:17158226
- Ttc7 (tetratricopeptide repeat domain 7): Ttc7<hea>/Ttc7<hea> PMID:15155459; Ttc7<fsn>/Ttc7<fsn> PMID:15155459; Ttc7<fsn-Jic>/Ttc7<fsn-Jic> PMID:16093647
- Zc3h12c (zinc finger CCCH type containing 12C): Zc3h12c<tm2d(EUCOMM)Hmgu>/Zc3h12c<tm2d(EUCOMM)Hmgu> PMID:31126966
- Zfand2b (zinc finger, AN1 type domain 2B): Zfand2b<tm1Otin>/Zfand2b<tm1Otin> PMID:26692333
- Zfp36 (zinc finger protein 36): Zfp36<tm1Pjb>/Zfp36<tm1Pjb> PMID:8630730
- Zfp36l2 (zinc finger protein 36, C3H type-like 2): Zfp36l2<tm2Pjb>/Zfp36l2<tm2Pjb> PMID:19633199
- Zfpm1 (zinc finger protein, multitype 1): Zfpm1<tm1.1Geab>/Zfpm1<tm1.1Geab> PMID:19927129; Zfpm1<tm1.1Esv>/Zfpm1<tm1.1Esv> PMID:20010697

Phenotype: extramedullary hematopoiesis
formation and development of blood cells outside the bone marrow, e.g., in the spleen, liver, or lymph nodes
Identifier: MP:0000240
Synonyms: EMH; extramedullary haematopoiesis; extramedullary haemopoiesis; extramedullary hemopoiesis
Parent terms: is a abnormal definitive hematopoiesis
